Organism: Mus musculus
Source: MSigDB 2026.2.Mm, Mammalian Phenotype Ontology

Members (7):
Bola2, Doc2a, Kctd13, Maz, Mvp, Ppp4c, Tbx6

Set: MP_ABNORMAL_SECONDARY_SOMATOSENSORY_CORTEX_MORPHOLOGY
any structural anomaly of the area of the upper bank of the lateral sulcus that is involved in somatic sensation
Exact source: MP:0000863
